muscle cell of abdominal 7 dorsal acute muscle 2
Drosophila melanogaster, Alliance of Genome Resources curated wild-type expression

Any muscle cell (FBbt:00005074) that is part of some abdominal 7 dorsal acute muscle 2 (FBbt:00058715).

Identifier: FBbt:00000911
Synonyms: A7 DA2 cell
Parent terms: is a muscle cell of A1-7 dorsal acute muscle 2; is a abdominal 7 dorsal acute muscle cell; part of abdominal 7 dorsal acute muscle 2

Genes expressed here (3):
- mtSSB (mitochondrial single stranded DNA-binding protein): (larval stage, immunohistochemistry) PMID:1460464
- NetA (Netrin-A): (embryonic stage 14, RNA in situ) PMID:8780645
- NetB (Netrin-B): (embryonic stage 14, RNA in situ) PMID:8780645
